Set: Serrated Polyp
Species: Homo sapiens
Database: Harmonizome dataset DisGeNET Gene-Disease Associations
Link: https://www.disgenet.org/browser/0/1/0/C3266123
Set type: disease
Association: gene-disease associations curated from genetic association studies
Measurement: genetic association by data aggregation from genome-wide association and other genetic association studies

Genes (7):
- BRAF (B-Raf proto-oncogene, serine/threonine kinase)
- CALR (calreticulin)
- KRAS (KRas proto-oncogene, GTPase)
- MMP3 (matrix metallopeptidase 3)
- MUC4 (mucin 4, cell surface associated)
- MUC5AC (mucin 5AC, oligomeric mucus/gel-forming)
- TRIM21 (tripartite motif containing 21)
